Transcription factor: ZNF548 (zinc finger protein 548)
Species: Homo sapiens
Database: ChEA3 tissue library, all tissues
Content: genes co-expressed with the factor in samples of this tissue

Co-expressed genes (300):
CHRNA7, GLCCI1, PGBD1, ELMO1, METTL3, RP3-428A13.1, AMZ2P2, RPS6KA5, DUSP5P1, AC090945.1, ZNF780B, BCAS2P2, ZNF519, NMNAT1, GLB1L, CCDC127, BNIP3P41, GNPDA2, PSPN, ZNF713, TCF23, PELI2, PABPC1P1, STAM, PPP1R3E,
CFAP97D1, HCAR1, SOX4, ARID2, TTC21B, H3-3B, CRIPT, ZNF793, FAM221A, ORC4, EPM2AIP1, PUM2, XXBAC-BCX105G6.12, RP11-307A17.2, SHPRH, SOX11, ACBD7, AP4S1, BICD1, LATS1, PKD1L2, RP11-709A23.2, RP11-153I24.5, RP4-635E18.9, MAGI2,
RP11-286H14.4, SLC4A7, RPL35AP23, FBXL20, SERF1B, SETP11, SLC7A4, CNTLN, MTRF1, RP11-586D19.1, GEMIN6, LRIG2, GALR1, C4orf36, ASPA, RGPD5, ZNF445, TMEM35A, NPFFR1, ZNF43, ZNF891, ZNF200, ZNF169, SSBP2, PEX13,
LRRC8B, ZBTB25, ZNF99, RP11-134E15.1, RP5-961K14.2, RNFT2, ZNF665, LINC02210, AC005281.1, QTMAN, ACTG1P17, N4BP2L2, PCDHA9, RAD54L2, ZBTB8B, RHBG, FOXO1, IFT88, CFAP68, EPB41L5, CTD-2542C24.2, CEP15, C2orf81, SMIM31, RO60,
RNF212, TSLIG3C, RP11-455G16.1, LRRC57, RP11-708L7.9, CCNB3P1, HNRNPA3P15, C12orf71, CERS5, MTND4P30, CATIP, OLA1P3, ZNF157, OPHN1, RP5-1000K24.2, PGBD2, HERC2P8, PDE6A, ZNF568, TMPRSS11BNL, SPIDR, PACRGL, RP11-974F13.1, ZBTB8A, CA5A,
KPNA5, DDX50P1, HOOK3, RP11-124L9.1, ZNF716, HERC2P5, CABP4, POLN, NSG1, C5AR2, PPP5D1P, IZUMO2, TOMM20L, KCNE1, ZNF385C, CEACAM22P, ATAT1, SPIRE2, CYP27C1, HELLS, MPV17L, GPR155, BMS1P4, PDCD6IPP2, PACC1,
ZNF785, AC012454.4, ZKSCAN3, CHST6, BNIP3P37, ODAPH, TRAPPC2, SAG, SLC26A8, SLC35E3, SLC9A4, GABPB2, RP11-203I2.2, ZNF431, CTC-281F24.3, ZNF556, ZNF738, F2RL3, ZNF674, GUSBP5, DTD2, ZNF506, ZNF791, EIF3EP2, PPIP5K2,
PMS2P2, LRRC74B, ZNF675, ZNF382, LUZP6, ABI1, RP5-961K14.1, ZNF8, SPATA6L, NUGGC, SHE, MTFMT, PCDHA4, OSGEP, IL40, FRMPD1, AC016712.1, TATDN3, RERG, FUT2, RP13-130D24.1, MTND1P10, MORF4L2, RP11-805L22.2, HERC2P9,
MRPS17P1, TMEM80, MCF2L2, SLC25A53, VSX1, L2HGDH, RP1-296G17.3, BCAS4, SENP7, ARHGAP42P4, CSAD, CHM, NLGN4Y, BTBD7P1, LHFPL5, CSTL1, AP006285.1, AP006285.2, LRTOMT, YWHAQP5, ADAMTS7P4, CFAP74, DPRXP4, AC004076.7, CYP3A43,
HINFP, TOGARAM2, GTF2IRD2, CATSPERG, OPRD1, RP11-762H8.2, TRIM73, ADRA1A, ARK2N, KLHL33, RP11-270M14.1, SPC25, AC069282.6, C2orf92, RRN3P1, CYSLTR1, KB-1980E6.2, MYCBPAP, HNRNPDL, HARBI1, ZNF286B, RP11-566K19.12, IDO2, RP11-266I3.1, CCDC38,
ZBED5, PEX26, SPINK9, MPRIPP1, PPM1K, GNG4, AL354828.2, APOC1P1, RANBP17, LRRC36, ARMC10, AP000344.4, ABC7-42404400C24.1, TMEM68, NREP, MANSC1, CYB5R5, AS3MT, ZNF527, EXOC3L2, TMEM192, ZNF430, ZNF23, ZNF554, ASB3,
AC073065.3, RASA4DP, ZNF850, CNR2, RP11-286N22.8, BMS1P13, HMG20A, TAF1L, SLC25A16, RP11-390M11.1, EPC1, TMEM116, NAA16, ZNF774, CCDC122, LRRC34, SLC36A2, OLA1P2, CTD-2245F17.3, AAMDC, LY6G5C, RP11-648O15.1, AKAP9, USHBP1, INTS12
